ferroxidase activity
Homo sapiens, Gene Ontology annotations

Catalysis of the reaction: 4 Fe2+ + 4 H+ + O2 = 4 Fe3+ + 2 H2O.

Identifier: GO:0004322
Parent terms: is a oxidoreductase activity, acting on metal ions, oxygen as acceptor
Aspect: molecular function
Evidence codes: EXP inferred from experiment; IBA biological aspect of ancestor; IDA direct assay; IEA electronic annotation; IMP mutant phenotype; NAS non-traceable author statement; TAS traceable author statement

Genes annotated directly (8):
- CP (ceruloplasmin): enables, EXP PMID:10481051; IDA PMID:14623105; IMP PMID:16150804; IMP PMID:29183916; 4 more
- FTH1 (ferritin heavy chain 1): enables, IMP PMID:9003196; IEA
- FTH1P19 (ferritin heavy chain 1 pseudogene 19): enables, IEA
- FTHL17 (ferritin heavy chain like 17): enables, IEA
- FTMT (ferritin mitochondrial): enables, IDA PMID:11323407; IDA PMID:15201052; IEA
- FXN (frataxin): enables, IDA PMID:15641778; IEA
- HEPH (hephaestin): enables, IDA PMID:22961397; IEA; IBA
- HEPHL1 (hephaestin like 1): enables, IDA PMID:20685892; IDA PMID:31125343; IEA; IBA

Complexes and other annotated entities (3):
- FTH1-FTL, Ferritin complex: enables, NAS PMID:7982945
- Mitochondrial NIAUFX iron-sulfur cluster assembly complex: enables, NAS PMID:34199378
- Nuclear Ferritin complex, FTH1: enables, NAS PMID:7982945
